TPPP3 (Homo sapiens): relations recorded in MSigDB transcription factor motif sets

TPPP3 has its expression controlled by DDIT3; ESR1; ESRRA; FOXJ1; FOXO4; PAX4; REPIN1; SF1; SP1; TCF12; TCF3; TFAP4; TFCP2.